Kearns-Sayre syndrome
Homo sapiens, DisGeNET, all sources

UMLS: C0022541
Class: Disease or Syndrome

Score 0.3 or more (5):
- MT-TL1 (mitochondrially encoded tRNA leucine 1 (UUA/G))
- RRM2B (ribonucleotide reductase regulatory TP53 inducible subunit M2B)
- IL1A (interleukin 1 alpha)
- IL1B (interleukin 1 beta)
- MT-ATP8 (mitochondrially encoded ATP synthase 8)

Score 0.1 to 0.3 (2):
TFAM, MT-TY

Score below 0.1, mostly text-mined (22):
POLG, TWNK, SLC25A4, CALB1, GFER, GH1, GJA1, LOX, MAG, MT-ATP6, MT-CYB, PGC, ATXN7, SGSH, SOD2, SYP, SPAG9, PPARGC1A, PRPF6, COQ8A, VARS2, PANK2
